bone trabecula morphogenesis (GO:0061430)
Rattus norvegicus, miEAA, GO Annotations indirect mature

microRNAs (4):
rno-miR-203a-3p, rno-miR-29b-3p, rno-miR-150-5p, rno-miR-29a-3p
